molybdate ion transport
Bos taurus, Gene Ontology annotations

The directed movement of molybdate (MoO4 2-) ions into, out of or within a cell, or between cells, by means of some agent such as a transporter or pore. Molybdate is the bivalent anion derived from molybdic acid.

Identifier: GO:0015689
Parent terms: is a inorganic anion transport
Aspect: biological process
Evidence codes: IEA electronic annotation

Genes annotated directly (1):
- SLC61A1 (solute carrier family 61 member 1): involved in, IEA
